Organism: Homo sapiens
Source: LncTarD

Positively regulated targets (1):
- H19 (H19 imprinted maternally expressed transcript): Nephrotic syndrome, transcriptional regulation, cancer progression(+); PMID 32489187

Regulator (lncRNA or gene): THAP1 (THAP domain containing 1)
